microRNA set: ZNF137P
Species: Homo sapiens
Database: miEAA, NPInter mature

microRNAs (3):
- hsa-miR-199a-5p
- hsa-miR-382-5p
- hsa-miR-758-3p
